Organism: Homo sapiens
Source: DSigDB
Evidence: text mining of abstracts

Genes named with it (10):
- CYP2C8 (cytochrome P450 family 2 subfamily C member 8): PMID 22358094, 20817259, 24875910, 24875910, 21512963, 21512963
- ECD (ecdysoneless cell cycle regulator): PMID 20437105, 20449723, 23499217, 22197023, 22889896, 21340456
- CYGB (cytoglobin): PMID 20507062, 24875910, 23280374, 19900470, 23333656
- KRT5 (keratin 5): PMID 23709296, 22940044, 20381127, 24564763, 23636501, 20437105
- HSD17B1 (hydroxysteroid 17-beta dehydrogenase 1): PMID 22610730, 22020740, 23819281, 20709354, 23872249, 20303568
- HOXD13 (homeobox D13): PMID 23632440, 24007477, 23768977, 20371150, 20805003, 23220015
- KRT6B (keratin 6B): PMID 20188416, 21861166, 22397902, 24564763, 20464367, 22770612
- TNF (tumor necrosis factor): PMID 20870614, 20870614, 24576310, 24837163, 22768323
- PAH (phenylalanine hydroxylase): PMID 22388779, 23058310, 20546851, 22282017, 22824077, 23872249
- DDT (D-dopachrome tautomerase): PMID 20566194, 21290101, 20092871, 23376599, 21353257, 20872213

Compound: p,p'-DDE
